Lonocyte, Airway epithelium
Homo sapiens, CellMarker 2.0

Papers: Regulation of immune responses by the airway epithelial cell landscape. Nature reviews. Immunology 2021 (PMID 33442032)
Tissue: Airway epithelium
Condition: normal

Marker genes (4):
- ASCL3 (achaete-scute family bHLH transcription factor 3): review (PMID 33442032)
- CFTR (CF transmembrane conductance regulator): review (PMID 33442032)
- FOXI1 (forkhead box I1): review (PMID 33442032)
- RARRES2 (retinoic acid receptor responder 2): review (PMID 33442032)
